dendrite development
Homo sapiens, Harmonizome dataset GO Biological Process Annotations 2015

The process whose specific outcome is the progression of the dendrite over time, from its formation to the mature structure. A dendrite is a freely branching protoplasmic process of a nerve cell. (Gene Ontology, GO_0016358)

Link: http://amigo.geneontology.org/amigo/term/GO:0016358
Set type: biological process

Genes (33):
- APP (amyloid beta precursor protein)
- BAIAP2 (BAR/IMD domain containing adaptor protein 2)
- BBS4 (Bardet-Biedl syndrome 4)
- BDNF (brain derived neurotrophic factor)
- BMP7 (bone morphogenetic protein 7)
- CHAT (choline O-acetyltransferase)
- CIT (citron rho-interacting serine/threonine kinase)
- DAB1 (DAB adaptor protein 1)
- FEZF2 (FEZ family zinc finger 2)
- GHRL (ghrelin and obestatin prepropeptide)
- GRIN3A (glutamate ionotropic receptor NMDA type subunit 3A)
- GRIP1 (glutamate receptor interacting protein 1)
- HDAC2 (histone deacetylase 2)
- IGSF9 (immunoglobulin superfamily member 9)
- KLHL1 (kelch like family member 1)
- LST1 (leukocyte specific transcript 1)
- MAP1B (microtubule associated protein 1B)
- MATN2 (matrilin 2)
- MCF2 (MCF.2 cell line derived transforming sequence)
- MECP2 (methyl-CpG binding protein 2)
- MYO6 (myosin VI)
- NRP1 (neuropilin 1)
- PAK1 (p21 (RAC1) activated kinase 1)
- PAK3 (p21 (RAC1) activated kinase 3)
- PPP1R9B (protein phosphatase 1 regulatory subunit 9B)
- PRKG1 (protein kinase cGMP-dependent 1)
- RELN (reelin)
- SCARF1 (scavenger receptor class F member 1)
- SS18L1 (SS18L1 subunit of BAF chromatin remodeling complex)
- STRN (striatin)
- SYNGAP1 (synaptic Ras GTPase activating protein 1)
- TRAPPC4 (trafficking protein particle complex subunit 4)
- TULP1 (TUB like protein 1)
